# pathologic fracture

Organism: Homo sapiens
Source: Harmonizome dataset HPO Gene-Disease Associations
Set type: phenotype
Association: gene-phenotype associations by mapping disease genes to disease phenotypes
Measurement: association by data aggregation

A pathologic fracture occurs when a bone breaks in an area that is weakened secondary to another disease process such as tumor, infection, and certain inherited bone disorders. A pathologic fracture can occur without a degree of trauma required to cause fracture in healthy bone. (Human Phenotype Ontology, HP_0002756)

Genes (23):
LRP5, TYROBP, OCRL, AGA, CTC1, TREM2, B3GALT6, GNPTAB, UROS, PTH1R, TCIRG1, LIFR, PLOD3, TNFRSF11A, AGXT, GBA1, GK, ALPL, GNAS, NOTCH2, SC5D, SLC4A1, MTAP

Link: http://compbio.charite.de/hpoweb/showterm?id=HP:0002756
